triglyceride homeostasis
Rattus norvegicus, Gene Ontology annotations

Any process involved in the maintenance of an internal steady state of triglyceride within an organism or cell.

Identifier: GO:0070328
Synonyms: triacylglycerol homeostasis
Parent terms: is a acylglycerol homeostasis
Child terms with annotated genes: intracellular triglyceride homeostasis (10)
Aspect: biological process
Evidence codes: IBA biological aspect of ancestor; IDA direct assay; IEA electronic annotation; IEP expression pattern; IMP mutant phenotype; ISO sequence orthology; ISS sequence or structural similarity

Genes annotated directly (21):
- Abcg5 (ATP binding cassette subfamily G member 5): involved in, IEP PMID:23117815
- Abcg8 (ATP binding cassette subfamily G member 8): involved in, IEP PMID:23117815
- Adora1 (adenosine A1 receptor): involved in, IDA PMID:15220221
- Angptl3 (angiopoietin-like 3): acts upstream of or within, ISO | involved in, IBA; IEA; ISO
- Angptl4 (angiopoietin-like 4): involved in, IBA; IEA; ISO
- Angptl8 (angiopoietin-like 8): acts upstream of or within, ISO | involved in, IEA; IBA; ISO
- Apoc3 (apolipoprotein C3): involved in, IBA; ISO
- Apoc4 (apolipoprotein C4): involved in, IBA; ISO
- Bloc1s6 (biogenesis of lysosomal organelles complex 1 subunit 6): involved in, IEA
- Fabp1 (fatty acid binding protein 1): acts upstream of or within, ISO
- Fbn1 (fibrillin 1): involved in, IEA; ISO
- Gip (gastric inhibitory polypeptide): involved in, IMP PMID:1816061
- Hmgcr (3-hydroxy-3-methylglutaryl-CoA reductase): involved in, IEP PMID:23117815
- Map2k1 (mitogen activated protein kinase kinase 1): involved in, IDA PMID:26581593
- Med13 (mediator complex subunit 13): involved in, IEA; ISO
- Mia2 (MIA SH3 domain ER export factor 2): acts upstream of or within, ISO
- Nr1h4 (nuclear receptor subfamily 1, group H, member 4): involved in, IDA PMID:19136377; IEP PMID:23117815; IEA; ISO
- Osbpl8 (oxysterol binding protein-like 8): involved in, IEA; ISO
- Pla2g12b (phospholipase A2, group XIIB): acts upstream of or within, ISO | involved in, IBA
- Pnpla8 (patatin like domain 8, phospholipase A2): involved in, ISS; IEA; ISO
- Sesn2 (sestrin 2): acts upstream of or within, ISO

Genes annotated directly: involved in, ISO (16):
Apoa1, Apoa5, Apoc1, Apoc2, Apoe, Gckr, Gpihbp1, Hnf4a, Il18, Lipc, Lpl, Mtln, Nr1h3, Osbpl11, Rora, Scarb1

Further genes annotated to more specific terms (9):
Fitm2 Xbp1 Fundc2 Sirt1 Pnpla2 Slc25a27 C1qtnf3 Ldah Dgat2
